Organism: Homo sapiens
Source: Rat Genome Database disease ontology annotations
Evidence codes: IAGP association of genotype and phenotype

Genes annotated directly (1):
- SLC26A5 (solute carrier family 26 member 5): IAGP from ClinVar; IAGP from OMIM; IAGP from ClinVar PMID:12239568; 3 more

Disease: autosomal recessive nonsyndromic deafness 61
An autosomal recessive nonsyndromic deafness that is characterized by early childhood-onset moderate to severe sensorineural hearing loss and has material basis in mutation in the SLC26A5 gene on chromosome 7q22.
Identifier: DOID:0110513
Synonyms: autosomal recessive deafness 61; AUTOSOMAL RECESSIVE NONSYNDROMIC HEARING LOSS 61; DFNB61
Parent terms: is a autosomal recessive nonsyndromic deafness
